Organism: Homo sapiens
Source: Enrichr library Rummagene transcription factors
Set type: gene sets mined from supplementary tables of open-access papers
Resource: https://rummagene.com/

Genes (800):
ABCF1 ABCF2 ABCF2-H2BK1 ABI1 ABRAXAS2 ACACA ACAP2 ACOT9 ADAR AGO2 AHCY AHCYL1 AHCYL2 AIFM1 AIMP2 AKAP8 AKAP8L ALDH18A1 ALG13 ANAPC1 ANAPC4 ANAPC5 ANAPC7 ANKFY1 ANKHD1
ANKHD1-EIF4EBP3 ANKRD17 ANKRD28 ANKZF1 AP2A1 AP2A2 AP2M1 APOBEC3B APOBEC3D APOBEC3F APOBEC3G APOBEC3H AQR ARHGEF2 ARMC8 ASCC1 ASCC2 ASCC3 ASPH ATP1A1 ATP2A2 ATXN2 ATXN2L AURKA BAG2
BAG4 BAG5 BCLAF1 BOP1 BRCC3 BRIX1 BUB3 BYSL CACYBP CAD CAMSAP3 CAPRIN1 CAPZA1 CAPZB CARM1 CCAR2 CCDC8 CCNK CCT2 CCT3 CCT4 CCT5 CCT6A CCT7 CCT8
CDC16 CDC23 CDC27 CDC42BPA CDC5L CDC73 CDK12 CDK4 CDK5 CDK9 CEP170 CEP55 CEP78 CHERP CKAP5 CLASP1 CLASP2 CLNS1A CLTC CMAS CMSS1 CMTR1 CNOT1 CNP COPA
COPB2 CPEB2 CPEB4 CPSF1 CPSF2 CPSF3 CPSF6 CPSF7 CPVL CRNKL1 CSDE1 CSK CSNK1D CSNK1E CSNK2A1 CSNK2A2 CSNK2A3 CTNND1 CTPS1 CUL7 CYFIP1 CYFIP2 DAP3 DARS1 DCAF1
DCAF5 DCAF7 DCAF8 DDB1 DDX1 DDX18 DDX20 DDX21 DDX27 DDX28 DDX39A DDX3X DDX41 DDX5 DDX50 DDX52 DDX54 DDX55 DDX56 DDX6 DHX15 DHX30 DHX36 DHX37 DHX40
DHX57 DHX8 DHX9 DIMT1 DIS3 DKC1 DNAJA1 DNAJA2 DNAJA3 DNAJB6 DNAJC16 DNAJC7 DPM1 DRG1 DSP DUSP11 DYNC2I1 DYNC2I2 DYRK1A DZIP3 EBF3 EBNA1BP2 EEF1G EEF2 EFTUD2
EIF2AK2 EIF2S3 EIF2S3B EIF3A EIF3C EIF3CL EIF3D EIF3E EIF4A2 EIF4A3 EIF4E EIF4E2 EIF4ENIF1 EIF4G1 EIF4G3 ELAVL1 ELAVL2 ELP1 ELP3 EPRS1 ERAL1 EWSR1 EXOSC10 EXOSC2 EXOSC4
EXOSC5 EXOSC6 EXOSC7 EXOSC9 FAM120A FAM91A1 FARS2 FARSA FBL FBXO3 FBXO45 FBXW8 FHL1 FIP1L1 FLAD1 FLNA FMR1 FOXK1 FOXRED1 FTSJ1 FUBP3 FUS FXR1 FXR2 G3BP1
G3BP2 GEMIN4 GEMIN5 GID4 GID8 GIGYF2 GLUL GLYR1 GNL2 GNL3 GNL3L GPATCH11 GRB2 GRWD1 GTF3C1 GTF3C3 GTF3C5 GTPBP1 GTPBP2 GTPBP4 GTPBP6 GYG1 GYS1 H1-10 H1-2
H1-3 H1-4 HAX1 HDAC1 HDAC2 HDLBP HECA HELZ HMMR HNRNPA0 HNRNPA2B1 HNRNPA3 HNRNPAB HNRNPC HNRNPCL1 HNRNPCL2 HNRNPCL4 HNRNPD HNRNPDL HNRNPL HNRNPLL HNRNPM HNRNPR HNRNPUL1 HNRNPUL2
HOMER1 HSP90AB1 HSP90AB3P HSPA4 HSPA5 HSPA9 HSPBP1 HSPD1 HSPH1 HTATSF1 HTRA2 HUWE1 IARS1 IFT52 IFT74 IGF2BP1 IGF2BP2 IGF2BP3 IK ILF2 ILF3 IMPDH2 INPP5K IPO4 IPO5
IPO7 IQGAP3 IRS4 JAK1 KARS1 KCTD12 KEAP1 KHDRBS1 KHSRP KIF14 KIF2A KIF7 KLHL25 KNOP1 KPNA1 KPNA2 KPNB1 KRI1 KRR1 LANCL1 LARP1 LARP1B LARP4 LARP4B LARP7
LENG8 LIN28B LLGL1 LRCH2 LRP1 LRP4 LRPPRC LRRC47 LRRC59 LTV1 LUC7L2 LYAR MAEA MAGEB1 MAGEB2 MAGEB4 MAGED1 MAP1B MAP4 MAP4K4 MAP7D2 MAPK1 MAPK3 MARK2 MARK3
MATR3 MAZ MCCC2 MCM3 MCM5 MCM7 MDN1 MEPCE METTL13 METTL9 MEX3A MIB1 MID1 MKLN1 MOV10 MRPL1 MRPL15 MRPL16 MRPL19 MRPL24 MRPL28 MRPL3 MRPL37 MRPL38 MRPL39
MRPL4 MRPL44 MRPL45 MRPL9 MRPS15 MRPS18B MRPS2 MRPS22 MRPS23 MRPS26 MRPS27 MRPS30 MRPS31 MRPS34 MRPS35 MRPS5 MRPS7 MRPS9 MRTO4 MSI1 MTA1 MTA2 MTHFD1 MTHFD1L MTREX
MYBBP1A MYCBP2 MYH9 MYO9B N4BP2 NAA10 NAP1L1 NAT10 NCAPD3 NCBP1 NCKAP1 NDUFS2 NDUFS3 NKRF NOB1 NOC4L NOM1 NONO NOP2 NOP53 NOP56 NPM1 NSUN2 NT5DC2 NUCLEOLIN
NUDT21 NUP155 NUP205 NUP93 OBI1 OBSL1 OCRL OGT OTUD4 PABPC1 PABPC3 PABPN1 PAICS PARP1 PARS2 PATL1 PATZ1 PBX1 PCBP1 PCBP2 PCID2 PCMT1 PDLIM7 PELO PELP1
PES1 PFKFB2 PFKFB3 PFKL PHF3 PHF6 PHF8 PHGDH PHKB PHKG2 PIP5K1A PKM PKN3 PKP2 PLCG1 PLD3 PLK1 POLD1 POLDIP2 POLDIP3 POLR2A POLR2B POLRMT POP1 PPFIA1
PPIL4 PPM1G PPP1CB PPP1CC PPP2CA PPP2R1A PPP2R2A PPP6C PPP6R2 PPP6R3 PRC1 PRDX1 PRDX2 PRDX6 PRKAR2A PRKDC PRKRA PRMT1 PRPF19 PRPF31 PRPF40A PRPF8 PRPS1 PRPSAP1 PRRC2A
PRRC2C PSMA1 PSMA2 PSMA3 PSMA4 PSMA5 PSMA6 PSMA7 PSMB1 PSMB3 PSMB4 PSMC1 PSMC2 PSMC3 PSMC4 PSMC5 PSMC6 PSMD1 PSMD11 PSMD12 PSMD13 PSMD14 PSMD2 PSMD3 PSMD4
PSMD6 PSMD7 PSMD8 PSPC1 PTBP1 PTCD1 PTCD3 PUF60 PURA PURB PUSL1 PWP1 PYCR3 QKI R3HDM1 RACK1 RAD17 RAE1 RANBP10 RANBP9 RARS1 RB1CC1 RBBP6 RBBP7 RBFOX2
RBM10 RBM14 RBM14-RBM4 RBM15 RBM17 RBM25 RBM27 RBM28 RBM39 RBM4 RBM4B RBM5 RBM6 RBM7 RBMX RC3H1 RC3H2 RCC2 RCL1 RCN2 RECQL4 RFC1 RFC2 RFC3 RFC4
RFC5 RIOK1 RMND5A RNF2 RNF213 RNMT ROCK1 RPL11 RPL13A RPL14 RPL15 RPL17 RPL18 RPL18A RPL19 RPL21 RPL24 RPL27 RPL3 RPL4 RPL5 RPL6 RPL7A RPL8 RPL9
RPLP0 RPLP0P6 RPN1 RPP30 RPS11 RPS12 RPS13 RPS2 RPS27 RPS3A RPS4X RPS5 RPS6 RPS8 RPS9 RPSA RPSA2 RPTOR RRP15 RRP1B RSBN1 RSBN1L RSL1D1 RTCB RTRAF
RUVBL1 RUVBL2 SAMD4B SAMHD1 SARS2 SBF1 SEC13 SEC16A SEC23A SEC23B SEC24B SEC24C SECISBP2 SERBP1 SET SETSIP SF1 SF3A1 SF3A3 SF3B1 SF3B2 SF3B3 SFPQ SFSWAP SIN3A
SIRT1 SLBP SLC25A10 SLC25A11 SLC25A13 SLC25A3 SLC25A5 SLC4A1AP SMAD3 SMARCA1 SMC1A SMC2 SMC3 SMC4 SMC6 SMCHD1 SMN1 SMN2 SMU1 SNRNP200 SNRPA SNRPA1 SNRPB SNRPB2 SPATS2L
SPIN1 SPINDOC SPOUT1 SPTAN1 SPTBN1 SRBD1 SRPK1 SRPK2 SRRT SRSF1 SRSF10 SRSF2 SRSF5 SRSF6 SRSF7 SRSF9 SSB STAU1 STK3 STRAP STRBP STUB1 SUGP2 SUN2 SUPT5H
SYNCRIP TAB1 TAF15 TAOK2 TARS2 TBL2 TBL3 TCF25 TCP1 TENT2 TET2 TFB1M THOC2 THRAP3 THUMPD3 TIAL1 TIMM50 TIPRL TMA16 TMPO TNPO1 TOP3A TOP3B TP53 TPTEP2-CSNK1E
TRA2A TRA2B TRAF2 TRIM25 TRIM26 TRIM27 TRIM28 TRIM37 TRIM71 TRIP4 TRIP6 TRMT1L TRMT2A TSLIG3A TUBA1A TUBA1B TUBB TUBB2A TUBB4A TUBB4B TUBB6 TUFM TYK2 U2AF1 U2AF2
U2SURP UBB UBR5 UHRF1 UPF1 UPF3B USP10 USP11 USP15 USP34 USP7 USP9X VARS1 VARS2 WDR11 WDR26 WDR36 WDR5 WDR6 WRNIP1 XAB2 XPOT XRCC5 XRCC6 XRN1
XRN2 YBX1 YBX3 YTHDC2 YTHDF1 YTHDF2 YWHAG YWHAH YWHAZ ZBED5 ZBTB24 ZC3H11A ZC3H11B ZC3H7A ZC3H7B ZC3HAV1 ZCCHC3 ZCCHC8 ZFR ZNF207 ZNF24 ZNF326 ZNF512 ZNF598 ZNF629

Set: PMC7817097-abb9149 Table S2.xlsx-293T-TET2-FLAG-Table S2 Mass Spectrometry Results For Endogenous SMCHD1-FLAG In ES Cells And TET2-FLAG In 293T Cells TET2
Study: PMC7817097
